GO term: positive regulation of monoatomic ion transmembrane transport
Species: Gallus gallus
Database: Gene Ontology annotations
Description: Any process that activates or increases the frequency, rate or extent of the directed movement of ions from one side of a membrane to the other.
Identifier: GO:0034767
Synonyms: positive regulation of ion membrane transport; positive regulation of transmembrane ion transport; up regulation of transmembrane ion transport; up-regulation of transmembrane ion transport; upregulation of transmembrane ion transport
Parent terms: is a positive regulation of transmembrane transport; is a regulation of monoatomic ion transmembrane transport; is a positive regulation of monoatomic ion transport
Regulates: positively regulates monoatomic ion transmembrane transport
Child terms with annotated genes: positive regulation of ion transmembrane transporter activity (2); positive regulation of cation transmembrane transport (28)
Aspect: biological process
Evidence codes: IEA electronic annotation

Genes annotated directly (2):
- P2RX7 (purinergic receptor P2X 7): involved in, IEA
- ANO6 (anoctamin 6): involved in, IEA

Further genes annotated to more specific terms (27):
- AKAP6 (A-kinase anchoring protein 6)
- ATP1B1 (ATPase Na+/K+ transporting subunit beta 1)
- ATP1B3 (ATPase Na+/K+ transporting subunit beta 3)
- CAPN3 (calpain 3)
- CAV1 (caveolin 1)
- CEMIP (cell migration inducing hyaluronan binding protein)
- CHP1 (calcineurin like EF-hand protein 1)
- F2RL3 (F2R like thrombin/trypsin receptor 3)
- FHL1 (four and a half LIM domains 1)
- FXYD6 (FXYD domain containing ion transport regulator 6)
- GPER1 (G protein-coupled estrogen receptor 1)
- GSTO2 (glutathione S-transferase omega 2)
- HEPH (hephaestin)
- KCNE1 (potassium voltage-gated channel subfamily E regulatory subunit 1)
- KCNE5 (potassium voltage-gated channel subfamily E regulatory subunit 5)
- KCNH2 (potassium voltage-gated channel subfamily H member 2)
- KCNIP2 (potassium voltage-gated channel interacting protein 2)
- KCNQ1 (potassium voltage-gated channel subfamily Q member 1)
- LOC107050773 (uncharacterized LOC107050773)
- P2RX4 (purinergic receptor P2X 4)
- PLCG1 (phospholipase C gamma 1)
- TESC (tescalcin)
- THY1 (Thy-1 cell surface antigen)
- TRPC3 (transient receptor potential cation channel subfamily C member 3)
- WNK1 (WNK lysine deficient protein kinase 1)
- WNK2 (WNK lysine deficient protein kinase 2)
- WNK4 (WNK lysine deficient protein kinase 4)
